Set: Branchioskeletogenital syndrome ORPHA:1299
Species: Homo sapiens
Database: Enrichr library Orphanet Augmented 2021
Set type: genes associated with a disease
Resource: http://www.orphadata.org/

Genes (101):
ADAMTS12 ADAMTS9 ADAMTSL1 ADGRL2 ADGRL4 ANGPTL2 ANTXR1 BGN BMPER BOC C1QTNF5 CACNA2D1 CALD1 CCDC80 CCN2 CCN4 CDH11 COL11A1 COL12A1 COL16A1 COL1A1 COL1A2 COL3A1 COL4A1 COL4A2
COL5A1 COL5A2 COL6A1 COL6A3 CXCL12 DCN DDR2 DKK3 DOK5 DPYSL3 EDIL3 EDNRA EFEMP1 EFS FAT4 FBN1 FBXL7 FERMT2 FIBIN FN1 FSTL1 GJA1 HAS2 HTRA1 IGFBP5
ISLR LAMA2 LAMA4 LDB2 LHFPL6 LRCH2 LUM MAP1B MEDAG MMP2 MPDZ MXRA5 NAV1 NTM OLFML3 PABPC5 PAMR1 PAPPA PARVA PCDH18 PCDHGB7 PDE1C PDGFRA PDGFRB PDZRN3
PHLDB1 POSTN PRICKLE2 PRKG1 PRRX1 PTN PTPN21 PTPRG RBMS3 RGS4 RUNX1T1 SEMA5A SEMA6D SFRP1 SLIT2 SLIT3 SPARC SULF1 TCEAL7 TEK THBS2 THY1 TMEM47 TNC TSPAN11
ZNF423
